# CC tRNA cytidylyltransferase activity

Organism: Schizosaccharomyces pombe
Source: Gene Ontology annotations
Aspect: molecular function
Evidence codes: EXP inferred from experiment; IBA biological aspect of ancestor; IDA direct assay; IEA electronic annotation

Catalysis of the reaction: a tRNA precursor + CTP = a tRNA with a 3' CC end + 2 diphosphate.

Genes annotated directly (1):
- cca1 (tRNA nucleotidyltransferase): enables, IDA (part of tRNA 3'-terminal CCA addition) PMID:30528393; EXP PMID:30988468; IBA; IEA

Identifier: GO:0052927
Synonyms: CC-adding tRNA nucleotidyltransferase activity; CTP:tRNA cytidylyltransferase activity
Parent terms: is a cytidylyltransferase activity; is a catalytic activity, acting on a tRNA
